dystonia
Homo sapiens, Harmonizome dataset GeneRIF Biological Term Annotations

Set type: biological term
Association: gene-biological term associations from literature-supported statements describing functions of genes
Measurement: association by literature curation

Genes (61):
- HLA-B (major histocompatibility complex, class I, B)
- DYT7 (dystonia 7, torsion (autosomal dominant))
- GABRG2 (gamma-aminobutyric acid type A receptor subunit gamma2)
- SLC20A2 (solute carrier family 20 member 2)
- ALS2 (alsin Rho guanine nucleotide exchange factor ALS2)
- SLC19A3 (solute carrier family 19 member 3)
- FTL (ferritin light chain)
- CIZ1 (CDKN1A interacting zinc finger protein 1)
- HLA-DQB1 (major histocompatibility complex, class II, DQ beta 1)
- HPCA (hippocalcin)
- NALCN (sodium leak channel, non-selective)
- DSC3 (desmocollin 3)
- TIMM8A (translocase of inner mitochondrial membrane 8A)
- ATM (ATM serine/threonine kinase)
- PRKRA (protein activator of interferon induced protein kinase EIF2AK2)
- KLHL14 (kelch like family member 14)
- ARX (aristaless related homeobox)
- ATP1A2 (ATPase Na+/K+ transporting subunit alpha 2)
- GABRA1 (gamma-aminobutyric acid type A receptor subunit alpha1)
- BSCL2 (BSCL2 lipid droplet biogenesis associated, seipin)
- ACTB (actin beta)
- SLC2A1 (solute carrier family 2 member 1)
- TOR2A (torsin family 2 member A)
- PRKN (parkin RBR E3 ubiquitin protein ligase)
- SGCE (sarcoglycan epsilon)
- GNAL (G protein subunit alpha L)
- LRRK2 (leucine rich repeat kinase 2)
- CP (ceruloplasmin)
- BDNF (brain derived neurotrophic factor)
- DRD2 (dopamine receptor D2)
- SLC6A3 (solute carrier family 6 member 3)
- TOR1A (torsin family 1 member A)
- APTX (aprataxin)
- DYT17 (dystonia 17)
- DYT21 (dystonia 21, torsion (autosomal dominant))
- GABRB3 (gamma-aminobutyric acid type A receptor subunit beta3)
- ATXN3 (ataxin 3)
- TUBB4A (tubulin beta 4A class IVa)
- C9orf72 (C9orf72-SMCR8 complex subunit)
- DRD5 (dopamine receptor D5)
- DRD1 (dopamine receptor D1)
- ATP1A3 (ATPase Na+/K+ transporting subunit alpha 3)
- ARSG (arylsulfatase G)
- SPR (sepiapterin reductase)
- THAP1 (THAP domain containing 1)
- TH (tyrosine hydroxylase)
- MECP2 (methyl-CpG binding protein 2)
- ANO3 (anoctamin 3)
- CYP2D6 (cytochrome P450 family 2 subfamily D member 6 (gene/pseudogene))
- PANK2 (pantothenate kinase 2)
- OPA3 (outer mitochondrial membrane lipid metabolism regulator OPA3)
- GCHFR (GTP cyclohydrolase I feedback regulator)
- MT-ND6 (mitochondrially encoded NADH dehydrogenase 6)
- TOR1AIP2 (torsin 1A interacting protein 2)
- CACNA1A (calcium voltage-gated channel subunit alpha1 A)
- MT-ND1 (mitochondrially encoded NADH dehydrogenase 1)
- MT-ND3 (mitochondrially encoded NADH dehydrogenase 3)
- GCH1 (GTP cyclohydrolase 1)
- FA2H (fatty acid 2-hydroxylase)
- PLA2G6 (phospholipase A2 group VI)
- DRD3 (dopamine receptor D3)
